Disease: glycogen storage disease II
Species: Danio rerio
Database: Alliance of Genome Resources disease annotations
Description: A glycogen storage disease characterized by cardiomyopathy and muscular hypotonia are the cardinal features.
Identifier: DOID:2752
Synonyms: acid alpha-glucosidase deficiency; acid maltase deficiencies; acid maltase deficiency; acid maltase deficiency disease; Adult Glycogen Storage Disease Type II; alpha-1,4-glucosidase deficiencies
Parent terms: is a autosomal recessive disease; is a glycogen storage disease; is a Lysosomal Storage Diseases, Nervous System
Evidence codes: IEA electronic annotation; TAS traceable author statement

Associated genes (1):
- gaa (alpha glucosidase): implicated, TAS PMID:31917327 | implicated via orthology, IEA based on GAA (Hsa), Gaa (Mmu)
